Compound: HALOFUGINONE
Species: Homo sapiens
Database: DGIdb

Targets (6):
- IL2 (interleukin 2): NCI
- WT1 (WT1 transcription factor): NCI
- TNF (tumor necrosis factor): NCI
- SMAD3 (SMAD family member 3): NCI
- PTP4A1 (protein tyrosine phosphatase 4A1): NCI
- EPRS1 (glutamyl-prolyl-tRNA synthetase 1): TTD, TdgClinicalTrial
